Relations of Homo sapiens SNORA23 in curated interaction databases, through Pathway Commons

SNORA23 interacts with TRIM25 (BioGRID) [PMID 29117863].